Set: translation at postsynapse
Species: Homo sapiens
Database: Harmonizome dataset SynGO Synaptic Gene Annotations
Set type: biological term
Association: gene-biological terms associations from curated gene annotations
Measurement: association by literature curation

Genes (52):
- EEF2 (eukaryotic translation elongation factor 2)
- MRPS12 (mitochondrial ribosomal protein S12)
- RPL10 (ribosomal protein L10)
- RPL10A (ribosomal protein L10a)
- RPL11 (ribosomal protein L11)
- RPL12 (ribosomal protein L12)
- RPL13 (ribosomal protein L13)
- RPL13A (ribosomal protein L13a)
- RPL14 (ribosomal protein L14)
- RPL15 (ribosomal protein L15)
- RPL17 (ribosomal protein L17)
- RPL18 (ribosomal protein L18)
- RPL22 (ribosomal protein L22)
- RPL23 (ribosomal protein L23)
- RPL23A (ribosomal protein L23a)
- RPL24 (ribosomal protein L24)
- RPL26 (ribosomal protein L26)
- RPL27 (ribosomal protein L27)
- RPL27A (ribosomal protein L27a)
- RPL28 (ribosomal protein L28)
- RPL29 (ribosomal protein L29)
- RPL32 (ribosomal protein L32)
- RPL34 (ribosomal protein L34)
- RPL35 (ribosomal protein L35)
- RPL35A (ribosomal protein L35a)
- RPL36 (ribosomal protein L36)
- RPL36AL (ribosomal protein L36a like)
- RPL37 (ribosomal protein L37)
- RPL37A (ribosomal protein L37a)
- RPL38 (ribosomal protein L38)
- RPL4 (ribosomal protein L4)
- RPL5 (ribosomal protein L5)
- RPL6 (ribosomal protein L6)
- RPL7 (ribosomal protein L7)
- RPL7AP10 (ribosomal protein L7a pseudogene 10)
- RPL8 (ribosomal protein L8)
- RPL9 (ribosomal protein L9)
- RPLP0 (ribosomal protein lateral stalk subunit P0)
- RPLP2 (ribosomal protein lateral stalk subunit P2)
- RPS10 (ribosomal protein S10)
- RPS11 (ribosomal protein S11)
- RPS13 (ribosomal protein S13)
- RPS14 (ribosomal protein S14)
- RPS15A (ribosomal protein S15a)
- RPS16 (ribosomal protein S16)
- RPS24 (ribosomal protein S24)
- RPS26 (ribosomal protein S26)
- RPS27 (ribosomal protein S27)
- RPS27A (ribosomal protein S27a)
- RPS28 (ribosomal protein S28)
- RPS5 (ribosomal protein S5)
- UBA52 (ubiquitin A-52 residue ribosomal protein fusion product 1)
